GO term: extrinsic component of endosome membrane
Species: Macaca mulatta
Database: Gene Ontology annotations
Description: The component of an endosome membrane consisting of gene products and protein complexes that are loosely bound to one of its surfaces, but not integrated into the hydrophobic region.
Identifier: GO:0031313
Parent terms: is a extrinsic component of organelle membrane; part of endosome membrane
Child terms with annotated genes: extrinsic component of postsynaptic endosome membrane (1)
Aspect: cellular component
Evidence codes: IEA electronic annotation

Genes annotated directly (1):
- SNX10 (sorting nexin 10): located in, IEA

Further genes annotated to more specific terms (1):
GRIPAP1
